Organism: Gallus gallus
Source: Gene Ontology annotations
Aspect: molecular function
Evidence codes: IBA biological aspect of ancestor; IEA electronic annotation

Genes annotated directly (2):
- ITPKA (inositol-trisphosphate 3-kinase A): enables, IBA
- ITPKC (inositol-trisphosphate 3-kinase C): enables, IBA

Genes annotated directly: enables, IBA; IEA (5):
PPIP5K2, IP6K1, IP6K3, IP6K2, PPIP5K1

GO term: inositol hexakisphosphate kinase activity
Catalysis of the reaction: ATP + 1D-myo-inositol hexakisphosphate = ADP + diphospho-1D-myo-inositol-pentakisphosphate. The isomeric configuration of diphospho-1D-myo-inositol-pentakisphosphate (PP-IP5) is unknown.
Identifier: GO:0000828
Synonyms: IP6 kinase
Parent terms: is a phosphotransferase activity, phosphate group as acceptor; is a inositol phosphate kinase activity
Child terms with annotated genes: inositol hexakisphosphate 6-kinase activity (1); inositol hexakisphosphate 5-kinase activity (1)
